# GO0032319 regulation of rho gtpase activity

Organism: Mus musculus
Source: miEAA, miRWalk GO mature

microRNAs (13):
- mmu-miR-181a-5p
- mmu-miR-30e-5p
- mmu-miR-340-5p
- mmu-miR-7b-5p
- mmu-miR-9-5p
- mmu-miR-301b-3p
- mmu-let-7b-5p
- mmu-miR-425-5p
- mmu-miR-15a-5p
- mmu-miR-541-5p
- mmu-miR-136-5p
- mmu-miR-149-5p
- mmu-miR-26a-5p
